GO term: glycerone-phosphate O-acyltransferase activity
Species: Xenopus laevis
Database: Gene Ontology annotations
Description: Catalysis of the reaction: acyl-CoA + glycerone phosphate = 1-acylglycerone 3-phosphate + CoA.
Identifier: GO:0016287
Parent terms: is a O-acetyltransferase activity
Aspect: molecular function
Evidence codes: IEA electronic annotation

Genes annotated directly (1):
- gnpat.S (glyceronephosphate O-acyltransferase S homeolog): enables, IEA
